JPT2
Homo sapiens, miEAA, miRTarBase mature

microRNAs (22):
- hsa-miR-124-3p
- hsa-miR-125b-2-3p
- hsa-miR-15a-5p
- hsa-miR-15b-5p
- hsa-miR-16-5p
- hsa-miR-186-5p
- hsa-miR-188-3p
- hsa-miR-193b-3p
- hsa-miR-195-5p
- hsa-miR-3138
- hsa-miR-424-5p
- hsa-miR-4519
- hsa-miR-4520-3p
- hsa-miR-4691-5p
- hsa-miR-497-5p
- hsa-miR-5193
- hsa-miR-6791-3p
- hsa-miR-6792-3p
- hsa-miR-6829-3p
- hsa-miR-6838-5p
- hsa-miR-877-3p
- hsa-miR-9-5p
